Organism: Homo sapiens
Source: HumanCyc, ConsensusPathDB

Genes (4):
- CMAS (cytidine monophosphate N-acetylneuraminic acid synthetase)
- GNE (glucosamine (UDP-N-acetyl)-2-epimerase/N-acetylmannosamine kinase)
- NANP (N-acetylneuraminic acid phosphatase)
- NANS (N-acetylneuraminate synthase)

Pathway: CMP-N-acetylneuraminate biosynthesis I (eukaryotes)
